# ornithine translocase deficiency

Organism: Drosophila melanogaster
Source: Alliance of Genome Resources disease annotations
Evidence codes: IEA electronic annotation

An amino acid metabolic disorder that has material basis in deficiency of ornithine translocase resulting in the accumulation of ammonia in the blood.

Associated genes (1):
- CG1628 (uncharacterized protein): implicated, CEA (TI{CRIMIC.TG4.1}CG1628<CR01596-TG4.1>) PMID:38416643 | implicated via orthology, IEA based on ORT1 (Sce), SLC25A15 (Hsa)

Identifier: DOID:0050720
Synonyms: HHH; HHHS; HHH syndrome; hyperornithinemia-hyperammonemia-homocitrullinemia syndrome; hyperornithinemia-hyperammonemia-homocitrullinuria; hyperornithinemia-hyperammonemia-homocitrullinuria (HHH) syndrome
Parent terms: is a syndrome; is a Hyperammonemia; is a urea cycle disorder
